Disease: thrombophilia due to thrombomodulin defect
Species: Rattus norvegicus
Database: Alliance of Genome Resources disease annotations
Description: A thrombophilia characterized by increased risk of developing arterial but not venous thrombosis that has material basis in mutation in the THBD gene on chromosome 20p11.21.
Identifier: DOID:0111908
Synonyms: THBD-related bleeding disorder; THBD-related coagulopathy; THPH12; thrombomodulin-related bleeding disorder; thrombomodulin-related coagulopathy
Parent terms: is a autosomal genetic disease; is a thrombophilia
Evidence codes: IEA electronic annotation

Associated genes (1):
- Thbd (thrombomodulin): implicated via orthology, IEA based on THBD (Hsa)
